# cortical microtubule cytoskeleton

Organism: Rattus norvegicus
Source: Gene Ontology annotations
Aspect: cellular component
Evidence codes: ISO sequence orthology

The portion of the microtubule cytoskeleton that lies just beneath the plasma membrane.

Genes annotated directly (2):
- Clasp1 (cytoplasmic linker associated protein 1): located in, ISO
- Mapre1 (microtubule-associated protein, RP/EB family, member 1): located in, ISO

Further genes annotated to more specific terms (3):
Pde4dip, Clasp2, Numa1

Identifier: GO:0030981
Parent terms: is a cortical cytoskeleton; part of microtubule cytoskeleton
Child terms with annotated genes: cortical microtubule (3)
